Organism: Homo sapiens
Source: singleCellBase
Tissue: Lung

Markers, PMID 31840053 (36):
- ACTA2 (actin alpha 2, smooth muscle)
- ARHGAP42 (Rho GTPase activating protein 42)
- C4B (complement C4B (Chido/Rodgers blood group))
- COL13A1 (collagen type XIII alpha 1 chain)
- COL14A1 (collagen type XIV alpha 1 chain)
- COL1A1 (collagen type I alpha 1 chain)
- COL1A2 (collagen type I alpha 2 chain)
- COL3A1 (collagen type III alpha 1 chain)
- COX4I2 (cytochrome c oxidase subunit 4I2)
- DCN (decorin)
- ELN (elastin)
- FHL1 (four and a half LIM domains 1)
- GPC3 (glypican 3)
- GPM6A (glycoprotein M6A)
- GPX3 (glutathione peroxidase 3)
- GSN (gelsolin)
- GUCY1A1 (guanylate cyclase 1 soluble subunit alpha 1)
- HSD11B1 (hydroxysteroid 11-beta dehydrogenase 1)
- IFITM3 (interferon induced transmembrane protein 3)
- IGFBP5 (insulin like growth factor binding protein 5)
- IGFBP6 (insulin like growth factor binding protein 6)
- LGALS1 (galectin 1)
- LTBP1 (latent transforming growth factor beta binding protein 1)
- MACF1 (microtubule actin crosslinking factor 1)
- MGP (matrix Gla protein)
- MSLN (mesothelin)
- MYH11 (myosin heavy chain 11)
- NKAIN4 (sodium/potassium transporting ATPase interacting 4)
- PDE5A (phosphodiesterase 5A)
- PDZD2 (PDZ domain containing 2)
- PL
- PPP1R14A (protein phosphatase 1 regulatory inhibitor subunit 14A)
- SOX5 (SRY-box transcription factor 5)
- TAGLN (transgelin)
- TRPC6 (transient receptor potential cation channel subfamily C member 6)
- UPK1B (uroplakin 1B)

Markers, PMID 33159078 (3):
OGN, MYH10, PRG4

Cell type: Mesenchymal cells, Lung
Papers: Single-cell connectomic analysis of adult mammalian lungs | mTORC1 activation in lung mesenchyme drives sex- and age-dependent pulmonary structure and function decline
